GO term: ribosomal subunit
Species: Sus scrofa
Database: Gene Ontology annotations
Description: Either of the two subunits of a ribosome: the ribosomal large subunit or the ribosomal small subunit.
Identifier: GO:0044391
Parent terms: is a ribonucleoprotein complex; part of ribosome
Child terms with annotated genes: large ribosomal subunit (156); small ribosomal subunit (103)
Aspect: cellular component
Evidence codes: IEA electronic annotation

Genes annotated directly: part of, IEA (8):
- A0A287A0Y8
- A0A287BAK0
- A0A287BKA7
- A0A287BRW3
- A0A8W4FMK5
- A0A8W4FNU7
- MRPL23 (mitochondrial ribosomal protein L23)
- RPL15 (ribosomal protein L15)

Further genes annotated to more specific terms (252):
A0A286ZI20, A0A286ZJ84, A0A286ZLG7, A0A286ZLV4, A0A286ZN03, A0A286ZWW9, A0A286ZYG1, A0A286ZZT1, A0A287A0X9, A0A287A3F6, A0A287AF12, A0A287AQP3, A0A287ARH8, A0A287ATQ7, A0A287AW71, A0A287AWW2, A0A287AZ41, A0A287AZ95, A0A287B0X4, A0A287B153, A0A287B539, A0A287B8F8, A0A287BCR5, A0A287BHR5, A0A287BKV8,
A0A287BLX7, A0A287BM12, A0A287BPV7, A0A287BRE8, A0A4X1TC40, A0A4X1TRA8, A0A4X1U758, A0A4X1VT12, A0A5G2QAN6, A0A5G2QBT0, A0A5G2QHB8, A0A5G2QST0, A0A5G2QVN8, A0A5G2RDX8, A0A8D0MS13, A0A8D0VK21, A0A8D0ZHN3, A0A8D1HCE4, A0A8D1WB16, A0A8W4F6T5, A0A8W4F774, A0A8W4F7D1, A0A8W4F7J1, A0A8W4F8C7, A0A8W4F8G1,
A0A8W4F8S1, A0A8W4F8X4, A0A8W4F9H8, A0A8W4F9X9, A0A8W4FAV9, A0A8W4FB12, A0A8W4FCJ8, A0A8W4FE05, A0A8W4FEC2, A0A8W4FEF6, A0A8W4FEU4, A0A8W4FF16, A0A8W4FF74, A0A8W4FFU5, A0A8W4FGN7, A0A8W4FH30, A0A8W4FH69, A0A8W4FHC3, A0A8W4FI33, A0A8W4FIH6, A0A8W4FIN6, A0A8W4FJH4, A0A8W4FJQ4, A0A8W4FJS7, A0A8W4FJT2,
A0A8W4FKD0, A0A8W4FKH5, A0A8W4FKQ6, A0A8W4FKY3, A0A8W4FL31, A0A8W4FLJ0, A0A8W4FLW0, A0A8W4FLX1, A0A8W4FMI9, A0A8W4FNS9, A0A8W4FP10, A0A8W4FP36, A0A8W4FP38, A0A8W4FQJ6, A0A8W4FR24, A0A8W4FRB4, DAP3, DDX3X, F1RGC0, F1RNZ2, F1S2I6, F1S4M2, F1SB47, F1SBK3, F1SLI2,
F1SMQ1, F1SNB6, F1SRB7, F2Z522, FAU, GADD45GIP1, I3L8K3, I3LBH4, I3LMI4, LOC100155659, LOC100514137, LOC100525613, LOC100627129, LOC100739087, LOC102162472, LOC102163847, LOC110261249, LOC110262272, MRPL1, MRPL10, MRPL11, MRPL12, MRPL13, MRPL15, MRPL16,
MRPL17, MRPL18, MRPL19, MRPL2, MRPL20, MRPL22, MRPL24, MRPL3, MRPL30, MRPL32, MRPL33, MRPL34, MRPL36, MRPL37, MRPL38, MRPL4, MRPL40, MRPL41, MRPL42, MRPL43, MRPL44, MRPL46, MRPL47, MRPL49, MRPL50,
MRPL51, MRPL52, MRPL54, MRPL55, MRPL57, MRPL58, MRPL9, MRPS10, MRPS11, MRPS14, MRPS15, MRPS17, MRPS18B, MRPS18C, MRPS2, MRPS26, MRPS27, MRPS31, MRPS34, MRPS35, MRPS5, MRPS6, MRPS7, MRPS9, RPL10,
RPL10A, RPL10L, RPL11, RPL12, RPL13, RPL13A, RPL14, RPL17, RPL18, RPL18A, RPL19, RPL21, RPL22, RPL23, RPL23A, RPL26, RPL26L1, RPL27, RPL28, RPL29, RPL3, RPL30, RPL31, RPL32, RPL34,
RPL35, RPL35A, RPL36, RPL36A, RPL36AL, RPL37, RPL37A, RPL38, RPL39, RPL3L, RPL5, RPL6, RPL7, RPL7A, RPL7L1, RPL8, RPLP0, RPLP1, RPLP2, RPS10, RPS11, RPS12, RPS13, RPS14, RPS15,
RPS15A, RPS16, RPS17, RPS18, RPS19, RPS2, RPS20, RPS21, RPS23, RPS24, RPS25, RPS26, RPS27, RPS27L, RPS28, RPS29, RPS3, RPS3A, RPS4X, RPS5, RPS6, RPS7, RPS8, RPS9, RPSA,
UBA52, ZCCHC17
